NONMMUG039784
Mus musculus, miEAA, NPInter mature

microRNAs (7):
- mmu-miR-146a-5p
- mmu-miR-146b-5p
- mmu-miR-293-5p
- mmu-miR-384-3p
- mmu-miR-425-5p
- mmu-miR-488-3p
- mmu-miR-489-3p
